Canonical serine and arginine rich splicing factors (SR-C)
Drosophila melanogaster, FlyBase gene groups

Identifier: FBgg0001273
Parent terms: subgroup of Serine and arginine rich splicing factors (SR)

Members (8):
- SF2 (Splicing factor 2)
- Srp54 (Splicing regulatory protein 54)
- B52 (B52)
- x16 (x16 splicing factor)
- SC35 (SR family splicing factor SC35)
- Rbp1 (RNA-binding protein 1)
- Rbp1-like (Rbp1-like)
- Rsf1 (Repressor splicing factor 1)
